Organism: Homo sapiens
Source: ChEA3 tissue library, brain
Content: genes co-expressed with the factor in samples of this tissue

Co-expressed genes (300):
SAMD8, RP11-281B1.2, C1GALT1C1L, GAN, MTCL2, NUP50, GABRA6, GRM4, CBLN3, FAT2, IL16, CHN2, TIAM1, ALS2, DAB2IP, BNIP3P33, AVPR2, ZBTB18, NXPH3, RELN, ABLIM1, PRR35, C20orf204, CDC42BPG, TSPAN9,
MDGA1, GRIN2C, TLE2, ZP2, TNXB, SKI, NFIX, CRTAM, SPTB, FSTL5, SHISA6, MTCL1, TCP11L1, NPTX1, PLCXD3, RAB37, CHGB, GNG13, KCTD2, DOC2B, LCN8, SLC22A31, NUMA1, CADM3, TPCN1,
FYCO1, KCND2, NISCH, CAMKK2, FAM131B, SPOCK1, TRIM35, KCNK9, OBSCN, IST1, KCNC1, SYT2, DAO, NOTCH2, SPOCK2, TRMT9B, CCDC88B, PPFIA4, ATN1, LMAN1L, WSCD2, PKD1, SRCIN1, TMEM151B, CCDC85C,
SEMA3G, CIC, FAM168A, JMJD7-PLA2G4B, MTSS2, GRAMD1B, PVALB, POU6F1, CALN1, PRRC2B, SPPL2C, GTF2IP4, BARHL2, NRXN2, GABRD, MCF2L, GRID2, HECTD4, CASD1, MYORG, AQP7, SHISA8, SH3BP5, PLK5, FOXO3,
RSRC2, PHF1, CDKN1B, MAPK8IP3, SLC1A6, SPTBN2, AP002530.2, GPRIN3, CACNA1G, KLF9, CLVS2, TSPAN5, SAMD14, ANK1, NPIPA1, AC000078.5, PHLPP1, PRAG1, IQSEC3, UTP20, PCP2, SPHKAP, NR1D2, DDX17, KCNC3,
GAS7, TMEM63C, CELSR3, INTS6L, GIGYF1, EML4, GRID2IP, SLC8A2, IRF6, SH3GL2, INPP5A, ZIC1, ATP2A2, GPR156, GRM1, PPP1R9B, BHLHE22, KRT31, TMCC2, WNK1, SCRN1, MLLT6, YPEL4, NRIP2, RAP1GAP2,
CCNG2, PAN2, ATP1B2, ARHGAP23, NEURL4, KMT2D, ABLIM3, SYT4, CBX7, DACT1, AC138969.4, AC072052.7, ATP6V1G2, STX1B, GABBR1, MPRIP, BCL6, H2BC21, PRRC2A, MTSS1, CASP12, NIPAL3, PPP2R5B, TNPO2, KLC2,
RUSC2, ADAM11, HID1, CLSTN3, VWC2, MARF1, COL27A1, SNAP91, MAPKBP1, KCTD12, TUBB4A, ZNF532, CYP26B1, ENO2, SNRK, IFFO2, BARHL1, TTC33, PCDHGC4, DMRTA2, ATP1A1, WAC, ST8SIA5, CPLX2, CBFA2T3,
TUBGCP6, CDC50A, SLC12A5, ARHGEF2, ADAM22, NYNRIN, ATP1A3, ZBTB4, MINK1, ADD1, FAT4, H1-0, CLDN9, ACAP3, MYT1, PKD1P1, PIP5K1C, ARHGEF7, INPP5J, MADD, MEF2D, ZSWIM8, KIAA0513, TLR9, DLG4,
CAMK4, NCAM1, ARHGEF25, CHRD, ZDHHC17, MICAL2, PGBD1, ARHGEF33, CA10, PPM1H, CDH22, CTIF, PLCH2, ETV1, GNB1, THRA, HIPK1, OGFRL1, SCN1B, DISP2, PRRT2, RNF112, SEPTIN3, AFAP1L2, ALDOC,
CSDC2, NDRG4, PDZK1, TLL1, MTUS1, TBC1D2B, DIRAS2, LANCL1, SHF, KCNK1, SAMD4A, FOXO4, SREBF2, DGKG, MED13L, NMNAT2, CLASP2, CDK5R1, MEGF8, PRR12, DNM3, TLE5, KMT2A, CHERP, PPIP5K1,
TLCD3B, BTBD3, TEF, RP5-1187M17.10, SBF1, GPR162, FBXL7, NDRG2, PLEKHG5, C14orf132, SLC9A3, EN2, PSD2, XKR7, MAB21L1, PLCB4, GDI1, CUX1, HTR5A, SLFNL1, CEP170, TRIM2, WDFY3, NR1D1, NEUROG2

Transcription factor: FOXN3 (forkhead box N3)
